# platelet-type bleeding disorder 17

Organism: Mus musculus
Source: Alliance of Genome Resources disease annotations
Evidence codes: IEA electronic annotation

A blood platelet disease characterized by autosomal dominant inheritance of increased bleeding tendency, gray platelets, thrombocytopenia, thrombasthenia, abnormal megakaryocytes, decreased or absent alpha-granules in platelets, and myelofibrosis that has material basis in heterozygous mutation in the GFI1B gene on chromosome 9q34.

Associated genes (1):
- Gfi1b (growth factor independent 1B): implicated via orthology, IEA based on GFI1B (Hsa)

Identifier: DOID:0111049
Synonyms: BDPLT17; GFI1B-RELATED CONDITION; hereditary thrombasthenia-thrombocytopenia
Parent terms: is a autosomal dominant disease; is a thrombocytopenia; is a blood platelet disease; is a Inherited Blood Coagulation Disease
